Relations of Homo sapiens IMP4 in curated interaction databases, through Pathway Commons

IMP4 interacts with AATF (BioGRID) [PMID 31363146]; ADARB1 (BioGRID) [PMID 33961781]; ANLN (BioGRID) [PMID 31586073]; APEX1 (BioGRID) [PMID 28986522]; APP (BioGRID) [PMID 21244100, 21832049]; CFTR (IntAct) [PMID 36012204]; CHCHD1 (BioGRID) [PMID 32877691]; CTCFL (BioGRID) [PMID 33961781]; DAXX (BioGRID) [PMID 33961781]; DDRGK1 (BioGRID) [PMID 32807901]; DDX21 (BioGRID) [PMID 33961781]; DDX52 (BioGRID) [PMID 26344197]; DGCR8 (BioGRID) [PMID 33961781]; DOT1L (BioGRID) [PMID 35850772]; DPF2 (BioGRID) [PMID 28533407]; ESR1 (IntAct/BioGRID) [PMID 31527615]; ESR2 (BioGRID) [PMID 29509190]; FBL (IntAct/BioGRID) [PMID 29568061]; FGFBP1 (BioGRID) [PMID 33961781]; FTL (BioGRID) [PMID 33961781]; H1-1 (BioGRID) [PMID 33961781]; H1-4 (BioGRID) [PMID 33961781]; H1-5 (BioGRID) [PMID 33961781]; H2AC11 (BioGRID) [PMID 33961781]; H2AC13 (BioGRID) [PMID 33961781].
IMP4 interacts with H2AC15 (BioGRID) [PMID 33961781]; H2AC16 (BioGRID) [PMID 33961781]; H2AC17 (BioGRID) [PMID 33961781]; IFI16 (BioGRID) [PMID 25693804]; ILF2 (IntAct/BioGRID) [PMID 26186194, 28514442]; ILF3 (BioGRID) [PMID 33961781]; IMP3 (BioGRID) [PMID 33961781, 35271311]; KRR1 (BioGRID) [PMID 33961781]; LINC02912 (BioGRID) [PMID 33961781]; LTB4R2 (IntAct/BioGRID) [PMID 28298427]; LYAR (BioGRID) [PMID 33961781]; MAGEB2 (BioGRID) [PMID 33961781]; MCM2 (BioGRID) [PMID 25963833]; MEN1 (BioGRID) [PMID 35850772]; MPHOSPH10 (IntAct/BioGRID) [PMID 12655004, 26344197, 35271311]; MYC (BioGRID) [PMID 36424410]; NAT10 (BioGRID) [PMID 26344197]; NEIL1 (BioGRID) [PMID 33961781]; NMRAL1 (BioGRID) [PMID 31796584]; NOL10 (BioGRID) [PMID 26344197]; NOP2 (BioGRID) [PMID 33961781]; NOP53 (IntAct/BioGRID) [PMID 28514442, 33961781]; NOP56 (IntAct/BioGRID) [PMID 26496610]; NPM1 (BioGRID) [PMID 35271311]; NR2C2 (BioGRID) [PMID 30463901].
IMP4 interacts with OASL (BioGRID) [PMID 33961781]; PCNT (IntAct/BioGRID) [PMID 26496610]; PIPSL (BioGRID) [PMID 33961781]; PRKRA (BioGRID) [PMID 33961781]; PURG (BioGRID) [PMID 33961781]; RARA (BioGRID) [PMID 35271311]; RBM34 (IntAct/BioGRID) [PMID 28514442, 33961781]; RBM4B (BioGRID) [PMID 33961781]; RC3H1 (BioGRID) [PMID 30209976]; REXO4 (BioGRID) [PMID 33961781]; RIOK1 (BioGRID) [PMID 21081503]; RPL10 (IntAct/BioGRID) [PMID 26496610]; RPL11 (BioGRID) [PMID 33961781]; RPL13 (BioGRID) [PMID 33961781]; RPL13A (BioGRID) [PMID 33961781]; RPL14 (BioGRID) [PMID 33961781]; RPL17 (BioGRID) [PMID 33961781]; RPL18A (IntAct/BioGRID) [PMID 28514442]; RPL26 (BioGRID) [PMID 33961781]; RPL26L1 (BioGRID) [PMID 33961781]; RPL30 (IntAct/BioGRID) [PMID 28514442, 33961781]; RPL31 (BioGRID) [PMID 33961781]; RPL36 (BioGRID) [PMID 33961781]; RPL37A (IntAct/BioGRID) [PMID 28514442]; RPL7A (BioGRID) [PMID 33961781].
IMP4 interacts with RPL8 (BioGRID) [PMID 33961781]; RPLP0 (BioGRID) [PMID 33961781]; RPS10 (BioGRID) [PMID 33961781]; RPS19 (BioGRID) [PMID 33961781]; RPS3 (BioGRID) [PMID 33961781]; RPS6 (IntAct/BioGRID) [PMID 29568061, 33961781]; RPSA2 (BioGRID) [PMID 33961781]; RRP1B (IntAct) [PMID 20926688]; RSL1D1 (BioGRID) [PMID 33961781]; S100B (BioGRID) [PMID 21516116]; SIRT6 (BioGRID) [PMID 34244565]; SRSF1 (BioGRID) [PMID 33961781]; SRSF4 (BioGRID) [PMID 33961781]; SRSF5 (BioGRID) [PMID 33961781]; SRSF6 (BioGRID) [PMID 33961781]; STAU1 (BioGRID) [PMID 29395067]; SURF6 (BioGRID) [PMID 33961781]; THOC5 (IntAct/BioGRID) [PMID 26496610]; UFL1 (BioGRID) [PMID 32807901]; UTP25 (BioGRID) [PMID 33961781]; UTP3 (BioGRID) [PMID 26344197]; WDR46 (BioGRID) [PMID 28514442, 33961781]; ZBTB47 (BioGRID) [PMID 33961781]; ZBTB7B (IntAct/BioGRID) [PMID 21516116, 25416956, 32296183]; ZNF2 (IntAct/BioGRID) [PMID 28514442, 33961781].
IMP4 interacts with ZNF346 (BioGRID) [PMID 33961781]; ZNF574 (BioGRID) [PMID 33961781]; ZNF668 (BioGRID) [PMID 33961781]; ZNF692 (IntAct/BioGRID) [PMID 28514442, 33961781]; ZRANB1 (BioGRID) [PMID 35944360].
IMP4 is in a complex with IMP3 (IntAct/CORUM) [PMID 12655004, 14681455, 23980203]; MPHOSPH10 (IntAct/CORUM) [PMID 12655004, 14681455, 23980203].